Organism: Gallus gallus
Source: Gene Ontology annotations
Aspect: molecular function
Evidence codes: IBA biological aspect of ancestor; IEA electronic annotation

Genes annotated directly (1):
- MARK3: enables, IBA; IEA

Genes annotated directly: enables, IBA (4):
SIK3, NIM1K, SIK1, SIK2

Genes annotated directly: enables, IEA (6):
CSNK1D, GSK3A, TTBK1, BRSK1, MARK1, PRKAA1

GO term: tau-protein kinase activity
Catalysis of the reaction: ATP + tau-protein = ADP + O-phospho-tau-protein on serine and threonine residues.
Identifier: GO:0050321
Synonyms: [Tau protein] kinase activity
Parent terms: is a protein serine/threonine kinase activity
